# gga-miR-1668-5p

Organism: Gallus gallus
Source: miRDB v6.0
Method: targets predicted by MirTarget, scored from 50 to 100; a score above 80 is most likely real

Predicted targets, score 80 to 90 (30):
- ARF4 (ADP ribosylation factor 4)
- CCDC127 (coiled-coil domain containing 127)
- CDR2L (cerebellar degeneration related protein 2 like)
- CEP104 (centrosomal protein 104)
- CLCN3 (chloride voltage-gated channel 3)
- CPSF6 (cleavage and polyadenylation specific factor 6)
- CYB561A3 (cytochrome b561 family member A3)
- ENTPD2L (ectonucleoside triphosphate diphosphohydrolase 2 like)
- FAM114A1 (family with sequence similarity 114 member A1)
- FAM155B (family with sequence similarity 155 member B)
- HCN2 (hyperpolarization activated cyclic nucleotide gated potassium and sodium channel 2)
- HELB (DNA helicase B)
- KIAA0930 (KIAA0930)
- MORN4 (MORN repeat containing 4)
- NAA60 (N-alpha-acetyltransferase 60, NatF catalytic subunit)
- NHLH1 (nescient helix-loop-helix 1)
- ORC5 (origin recognition complex subunit 5)
- PLK2 (polo like kinase 2)
- PTPRM (protein tyrosine phosphatase, receptor type M)
- RNF11 (ring finger protein 11)
- SCARI85 (scavenger receptor class I member 85)
- SIM1 (SIM bHLH transcription factor 1)
- SLC16A6 (solute carrier family 16 member 6)
- SMIM15 (small integral membrane protein 15)
- TCF12 (transcription factor 12)
- TRAM2 (translocation associated membrane protein 2)
- UHRF1BP1L (UHRF1 binding protein 1 like)
- USP12-like (ubiquitin specific peptidase 12-like)
- USP45 (ubiquitin specific peptidase 45)
- ZIC4 (Zic family member 4)

Predicted targets, score 90 to 100 (2):
GLOD5, PNPLA1

Transcript models since retired from RefSeq, score 80 or more (27):
- XM_003642684
- XM_004948010
- XM_015278292
- XM_015282838
- XM_015285653
- XM_015285654
- XM_015286081
- XM_015287955
- XM_015287956
- XM_015292729
- XM_015292730
- XM_015294643
- XM_015297072
- XM_015297488
- XM_015297491
- XM_015298163
- XM_015298164
- XM_015298166
- XM_015298167
- XM_015298168
- XM_015298169
- XM_015298170
- XM_015298171
- XM_015298359
- XM_415281
- XM_415687
- XM_425837
